Phenotype: increased protein localization to new cell tip
Species: Schizosaccharomyces pombe
Database: PomBase single-locus phenotype annotations
Description: A cell phenotype observed in the vegetative growth phase of the life cycle in which the localization of a protein to a new cell tip is increased.
Identifier: FYPO:0004977
Synonyms: increased protein localisation to new cell tip; increased protein localization to new cell end; increased protein localization to new cell tip during vegetative growth
Parent terms: is a increased protein localization to cell tip during vegetative growth
Child terms with annotated genes: increased protein localization to non-growing cell tip (3); increased protein localization to new growing cell tip (1)

Genes whose perturbation gives this phenotype (2):
- cdc15 (F-BAR domain protein Cdc15): cdc15-27A (amino_acid_mutation, Not assayed or wild type, microscopy) PMID:31591131
- gef1 (RhoGEF for Cdc42 (Gef1)): gef1-S112A (amino_acid_mutation, Not assayed or wild type, microscopy) PMID:31719163

Further genes annotated to more specific terms (3):
alp4, tea1, tea4
